# 1D-myo-Inositol 1,3,4,5-tetrakisphosphate

Organism: Homo sapiens
Source: Harmonizome dataset MW Enzyme Metabolite Associations
Set type: metabolite
Association: protein-metabolite associations from low-throughput or high-throughput metabolomics studies
Measurement: association by data aggregation

Genes (9):
INPP5A, INPP5J, INPP5K, IPMK, ITPK1, ITPKA, ITPKB, ITPKC, MINPP1

Link: https://www.kegg.jp/entry/C01272
